Set: Isoflurane
Species: Homo sapiens
Database: Harmonizome dataset HMDB Metabolites of Enzymes
Description: An organofluorine compound that has formula C3H2ClF5O. (Chemical Entities of Biological Interest Ontology, CHEBI_6015)
Link: http://www.hmdb.ca/metabolites/HMDB14891
Set type: metabolite
Association: protein-metabolite associations by manual literature curation
Measurement: association by literature curation

Genes (9):
- KCNA1 (potassium voltage-gated channel subfamily A member 1)
- GABRA1 (gamma-aminobutyric acid type A receptor subunit alpha1)
- GRIA1 (glutamate ionotropic receptor AMPA type subunit 1)
- CYP2B6 (cytochrome P450 family 2 subfamily B member 6)
- GLRA1 (glycine receptor alpha 1)
- CALM1 (calmodulin 1)
- ATP2C1 (ATPase secretory pathway Ca2+ transporting 1)
- CYP2E1 (cytochrome P450 family 2 subfamily E member 1)
- ATP5F1D (ATP synthase F1 subunit delta)
